GO term: cytidine transmembrane transporter activity
Species: Mus musculus
Database: Gene Ontology annotations
Description: Enables the transfer of cytidine, cytosine riboside, from one side of a membrane to the other.
Identifier: GO:0015212
Parent terms: is a pyrimidine nucleoside transmembrane transporter activity
Aspect: molecular function
Evidence codes: IEA electronic annotation; ISO sequence orthology; ISS sequence or structural similarity

Genes annotated directly (3):
- Slc29a2 (solute carrier family 29 (nucleoside transporters), member 2): enables, ISS; IEA; ISO
- Slc29a1 (solute carrier family 29 (nucleoside transporters), member 1): enables, ISS; IEA; ISO
- Slc29a3 (solute carrier family 29 (nucleoside transporters), member 3): enables, ISS; IEA; ISO
